# GOBP_NEGATIVE_REGULATION_OF_MYELINATION

Organism: Homo sapiens
Source: MSigDB 2026.2.Hs, GO biological process

negative regulation of myelination

Members (6):
TMEM98, EIF2AK3, TNFRSF21, LPIN1, TNF, JAM2

Exact source: GO:0031642
